Organism: Caenorhabditis elegans
Source: WormEnrichr library GO Biological Process 2018
Set type: genes annotated to a Gene Ontology biological process

Genes (12):
rnf-113, rsp-2, sluh-7, dbr-1, rsp-5, rsp-1, rnp-5, smu-1, rsp-3, mag-1, rsp-6, cpsf-3

Gene set: RNA splicing (GO:0008380)
